MGME1
Homo sapiens, miEAA, NPInter mature

microRNAs (6):
hsa-miR-424-5p hsa-miR-30e-3p hsa-miR-16-1-3p hsa-miR-30b-3p hsa-miR-371a-3p hsa-miR-30d-3p
